Organism: Drosophila melanogaster
Source: singleCellBase
Tissue: Ovary

Markers, PMID 31919193 (1):
vas

Cell type: Germ cells, Ovary
Papers: A single-cell atlas of the developingDrosophilaovary identifies folliclestem cell progenitors
